# regulation of potassium ion import

Organism: Arabidopsis thaliana
Source: Gene Ontology annotations
Aspect: biological process
Evidence codes: IMP mutant phenotype

Any process that modulates the frequency, rate or extent of potassium ion import.

Genes annotated directly (2):
- AT1G05805 (basic helix-loop-helix (bHLH) DNA-binding superfamily protein): acts upstream of or within positive effect, IMP PMID:23779086
- FBH3 (basic helix-loop-helix (bHLH) DNA-binding superfamily protein): acts upstream of or within positive effect, IMP PMID:23779086

Further genes annotated to more specific terms (1):
ARF2

Identifier: GO:1903286
Synonyms: regulation of potassium import; regulation of potassium ion uptake
Parent terms: is a regulation of potassium ion transmembrane transport
Regulates: regulates potassium ion import across plasma membrane
Child terms with annotated genes: positive regulation of potassium ion import across plasma membrane (1)
